# SAGA-type complex

Organism: Gallus gallus
Source: Gene Ontology annotations
Aspect: cellular component
Evidence codes: IBA biological aspect of ancestor; IEA electronic annotation; ISS sequence or structural similarity

A histone acetyltransferase complex that acetylates nucleosomal histones H2B, H3, or H4 and is required for the expression of a subset of Pol II-transcribed genes. This complex includes the acetyltransferases GCN5/KAT2A or PCAF/KAT2B, several proteins of the ADA, SGF and SPT families, and several TBP-associate proteins (TAFs).

Genes annotated directly (5):
- ENY2 (ENY2, transcription and export complex 2 subunit): part of, IEA
- SGF29 (SAGA complex associated factor 29): part of, ISS
- TADA1 (transcriptional adaptor 1): part of, IEA
- TADA2A (transcriptional adaptor 2A): part of, IBA; IEA
- TADA2B (transcriptional adaptor 2B): part of, IBA; IEA

Further genes annotated to more specific terms (21):
DR1 KAT14 KAT2A KAT2B MBIP POLE4 SUPT20H SUPT3H SUPT7L TADA3 TAF10 TAF12 TAF2 TAF4 TAF5L TAF7 TAF9 TRRAP USP22 YEATS2 ZZZ3

Identifier: GO:0070461
Synonyms: SAGA family complex
Parent terms: is a histone acetyltransferase complex
Child terms with annotated genes: SAGA complex (15); transcription factor TFTC complex (9); ATAC complex (11)
